Organism: Homo sapiens
Source: ChEA3 tissue library, urinary
Content: genes co-expressed with the factor in samples of this tissue

Co-expressed genes (300):
RP11-478C6.5, RP11-478C6.6, RP11-486M3.3, LRRN1, DAZL, LIN28A, TRIM71, UGP2, CNMD, BNIP3P9, ZNF649, GARIN1B, L1TD1, AASS, APELA, ZNF730, CRIPTO, GET1P1, HES3, SOX2, CYP2A13, RP5-1155K23.4, CENPVL1, RP11-141O19.1, CTPS2,
CUZD1, ECEL1P2, NLGN4X, C1orf94, OTX2, HLA-DPA3, MTA3, TERF1, RP11-640N20.6, RIT2, CFAP95, DNMT3B, PTPRZ1, INPP5F, GTF2E1, ZFP42, RP11-420K14.3, FEZF1, MEIOB, RPL39L, FGFBP3, PABPC1L2B, USP44, DPPA4, IGSF1,
ZIC3, VRTN, UCMA, GRID2, PROKR1, LHFPL1, TUNAR, RP11-359E7.3, SLC7A3, ANOS1, MSANTD3-TMEFF1, NLN, ZNF93, SINHCAF, CTD-2561J22.3, RP11-350D17.3, RP11-240B13.2, SYT6, IGF2BP3, KLHL7, GPC4, CCDC172, POLR3G, NSUN7, GPR176,
PDYN, CST11, PHC1, OR52A1, DPPA5, ECEL1P1, AP1S2, ELOVL6, ZNF876P, CACNG7, KRTAP13-4, GUCA1A, NANOGP8, VASH2, RP11-547M24.1, ZNF878, OPTC, HNRNPA1, GABRA5, MEGF10, POU5F1, LRAT, C13orf42, SYN3, OR7E5P,
ZSCAN10, PRDM14, ZNF134, GRPR, NUP54, COPG2, HAPLN4, EIF2AK4, NKAIN1, FAM131B, ZC4H2, GYG2, PPM1B, RP11-277E18.2, SALL2, CDX4, PMEL, UNC5D, LRRK1, FXR1, CHRNA9, ZIK1, GLT1D1, MEX3C, SALL4,
RP11-320A16.1, HSP90AB1, C19orf84, PLPPR5, CCDC177, CCDC63, PSIP1, GPR19, GPR139, RP11-78F17.3, ZMAT4, OR52N2, ZNF670, SEPHS1, JPH4, TAFA4, TRIM24, TMEM151B, TMEM132B, NAP1L3, C5orf47, STK26, CD24, PLAAT5, GABRB3,
MOB4, IGLON5, ZNF253, SLC2A3, SLC39A10, VN1R46P, HTR1A, M1AP, GLS2, TEX13B, LCN9, RAB5A, VAT1L, ETV1, CTD-2561J22.2, NR6A1, FZD7, BNIP3P17, HCN4, PCYT1B, ZNF311, PSMD5, NFE2L3, RAD1P2, SELENOV,
KYAT3, PKIB, CDCA7L, GDPD2, FOXH1, CPNE9, CASK, TMEM132D, MBTD1, RAB3C, SLC25A3P1, RP11-359H3.1, GSPT2, USO1, UBA3, ATP1A2, NDUFAF7, NFYB, GPM6B, NUDT16L2P, SYNDIG1L, GJA1, CRABP1, BCAT1, TMEM64,
NFXL1, KCNH8, AKAP14, TNFSF11, EIF4E1B, TULP1, CALN1, IDO1, WDFY1, ZNF738, GPR156, CEBPZ, HHLA1, E2F5, ANO10, AZIN1, CTD-2195M15.1, NANOGP2, AZGP1P2, HNRNPLL, SET, TGIF1, OXSR1, KDM5B, UNC13A,
FNBP1L, ZNF681, NUDCD1, GPC2, CCNG1, RPL7P20, MIS18BP1, XRN2, RND2, SMARCA1, SLC2A14, CNKSR2, TNFRSF8, CATSPER4, PMS1, METAP1, CADM2, PLA2G3, SEPTIN3, MSL3B, SNURF, GFPT1, ETV3L, TRIM33, GH2,
GLT6D1, SLC16A1, CA11, ZNF726, HENMT1, PLP1, RNF175, C18orf54, SPATA31A6, OR52E4, CHGA, PLAA, SIRT1, TRAPPC11, ZNF418, LARP7, HSPE1-MOB4, TDRP, B3GNT2, ZNF616, TDP1, DPYSL3, DEPDC1B, MAP4K3, NXT2,
CTD-2542C24.3, SCGB3A2, GDI2, FOXA3, PPM1J, TESMIN, ZNF682, AGPAT5, JARID2, ACTN3, ZNF613, MSH2, MMD, SUCO, CRYBA4, KCNS1, CDK7, PIMREG, FIG4, DCAF17, NUDT21, GTF2A1, CRYGEP, AHCTF1, MATN3

Transcription factor: ZNF732 (zinc finger protein 732)
